bin (biniou)
Drosophila melanogaster, TFLink, small-scale evidence

Targets (4):
- betaTub60D (beta-Tubulin at 60D): DNase I footprinting,inferred by curator [ORegAnno,REDfly]; PMID 12175492, 20965965, 26578589
- dpp (decapentaplegic): DNase I footprinting,inferred by curator [ORegAnno,REDfly]; PMID 20965965, 26578589, 11691840
- Hand (hand): electrophoretic mobility shift assay [REDfly]; PMID 20965965, 17511863
- Ndg (Nidogen): electrophoretic mobility shift assay [REDfly]; PMID 20965965, 22378636
